Kinase: WNK4 (WNK lysine deficient protein kinase 4)
Species: Homo sapiens
Database: KEA3, Cheng.PPI library
Content: binding partners compiled by Cheng and colleagues

Interacting proteins (12):
- BCL6 (BCL6 transcription repressor)
- CLDN1 (claudin 1)
- CLDN2 (claudin 2)
- CLDN3 (claudin 3)
- CLDN4 (claudin 4)
- NEDD4L (NEDD4 like E3 ubiquitin protein ligase)
- OXSR1 (oxidative stress responsive kinase 1)
- SGK1 (serum/glucocorticoid regulated kinase 1)
- SIRT1 (sirtuin 1)
- SLC12A3 (solute carrier family 12 member 3)
- STK39 (serine/threonine kinase 39)
- YWHAQ (tyrosine 3-monooxygenase/tryptophan 5-monooxygenase activation protein theta)
